Organism: Caenorhabditis elegans
Source: WormEnrichr library GO Biological Process GeneRIF Predicted zscore
Set type: genes predicted for the term from their co-expression with genes already linked to it

Genes (200):
aakg-1, acs-13, acs-19, adm-2, akap-1, alh-8, ark-1, atx-2, B0511.12, bath-40, best-20, bre-3, bris-1, brp-1, btbd-10, C01F1.6, C10G11.6, C13B4.1, cbd-1, cdap-2, cdc-48.1, ced-3, cept-2, cgh-1, chc-1,
clh-1, clh-3, cnk-1, cpg-1, csnk-1, cyld-1, D1044.6, dab-1, daf-16, daf-18, daf-2, dagl-2, daz-1, dgk-4, dkf-2, dnj-25, dock-11, efa-6, egg-6, egl-4, ego-2, ehs-1, ell-1, F07C6.4, F13B12.6,
F20G4.2, F28C1.3, F35G2.1, F41H10.3, F45F2.10, F53C11.5, F55A11.7, F55D12.5, F56C9.10, fcho-1, fkh-9, frm-7, gap-3, gla-3, gld-1, gld-2, gld-4, gldi-2, gldi-3, gls-1, hipr-1, hrde-1, hum-1, ikke-1, ima-3,
imph-1, inpp-4B, ipla-1, ippk-1, K11D2.4, kin-4, larp-1, larp-5, lat-1, lec-2, let-23, lin-23, lin-36, lin-41, lin-45, lip-1, lpin-1, M01B12.4, M03C11.3, M106.2, maco-1, mask-1, max-2, mex-1, mex-5,
mpk-1, mrp-4, mrp-7, mth-2, mtm-10, nhl-2, nhr-27, nhr-66, nos-3, npp-14, npp-7, npp-9, nte-1, num-1, pac-1, pad-1, par-3, parp-1, pdzd-8, phac-1, pifk-1A, pipp-4P, pis-1, pitr-1, pkc-1,
plst-1, pod-1, ppm-1.A, pqn-18, pqn-20, psme-4, ptc-1, ptpn-22, puf-10, puf-5, pup-2, pxf-1, pygl-1, R04E5.8, rabx-5, ret-1, rfip-2, rhgf-3, ric-7, rict-1, rin-1, rle-1, rme-1, rml-1, rnp-8,
rskn-1, rsks-1, scav-2, scpl-1, scpr-1, sec-16A.1, sel-5, sel-8, skn-1, slfl-5, slmp-1, sms-1, spat-2, spe-39, sqv-5, suco-1, sumv-1, T05H10.1, T11G6.5, T23B12.6, T23B5.3, T28B11.1, tat-5, tcc-1, tex-2,
tsg-101, uba-1, ulp-4, unc-11, unc-16, unc-94, vacl-14, vhp-1, vps-35, wdr-20, wip-1, wnk-1, wwp-1, Y41D4B.4, Y49G5B.1, Y50D7A.8, Y53F4B.18, Y54F10AR.1, Y55B1AR.2, Y56A3A.16, Y59A8B.21, Y65A5A.2, Y92H12BR.7, zfp-1, ZK688.5

Set: regulation of cell death (GO:0010941)
